Organism: Homo sapiens
Source: Harmonizome dataset CCLE Cell Line Gene Mutation Profiles
Set type: cell line
Association: gene-cell line associations by mutation of gene in cell line
Measurement: gene mutation by hybrid capture sequencing

Genes (86):
KLK7 MYBL2 MSH3 PAX3 ETV1 ACACA SORL1 CTBP2 BMP4 DACH1 PRKG1 TTN CEP43 PRKDC ADGRG4 MAML2 VEGFC FANCD2 EIF4E CDK14 TLK1 RUNX1 TNRC6B FGFR3 CFI
FLI1 BCR STK31 BAX CACNB2 CXCL12 MAF LRRC2 MAP3K14 TCEA1 TMEM123 NPR1 TEC FBN2 AURKC GUCY2C CAMK2A ILK AKAP12 NFIA HNF1A CLTCL1 TGFB2 NLK RAPGEF2
ALPK2 RPS6KA5 STK32A EPHA5 GRIA3 FLT3 LRP2 NCAM1 EDN1 FN1 TGS1 LRP6 MAP3K1 FLT1 COQ8A EPHA6 PIK3C2G FANCL CDK11B MECOM CHD1 HIF1A ALPK1 RARB ADAM28
TRIM28 ROBO2 NR1H2 LAMA1 MAML3 PASK RECQL4 ARHGEF12 KMT2C ALS2 STK3

Set: MONOMAC1
Human acute monocytic leukemia cell line; established from the peripheral blood of a 64-year-old man with relapsed acute monocytic leukemia (AML FAB M5) in 1985 following myeloid metaplasia. Simultaneous sister cell line of MONO-MAC-6. (BRENDA Tissue and Enzyme Source Ontology, BTO_0003928)
